# PMC8123525-mmc8.xls-down-regulated circRNAs-target

Organism: Homo sapiens
Source: Enrichr library Rummagene signatures
Set type: gene sets mined from supplementary tables of open-access papers
Resource: https://rummagene.com/

Labelled down (21):
- TFF2 (trefoil factor 2)
- KCNE3 (potassium voltage-gated channel subfamily E regulatory subunit 3)
- LIPT2 (lipoyl(octanoyl) transferase 2)
- RNASEH2A (ribonuclease H2 subunit A)
- UNG (uracil DNA glycosylase)
- SNRNP25 (small nuclear ribonucleoprotein U11/U12 subunit 25)
- IL20RA (interleukin 20 receptor subunit alpha)
- TST (thiosulfate sulfurtransferase)
- AKR1B10 (aldo-keto reductase family 1 member B10)
- CRISP3 (cysteine rich secretory protein 3)
- RGS19 (regulator of G protein signaling 19)
- AKR1B15 (aldo-keto reductase family 1 member B15)
- CKLF (chemokine like factor)
- ANXA13 (annexin A13)
- VSIG1 (V-set and immunoglobulin domain containing 1)
- LYZ (lysozyme)
- GJB1 (gap junction protein beta 1)
- MARVELD1 (MARVEL domain containing 1)
- CLDN2 (claudin 2)
- FBP1 (fructose-bisphosphatase 1)
- KBTBD11 (kelch repeat and BTB domain containing 11)

Study: PMC8123525
